Set: GOBP_APOPTOTIC_PROCESS_INVOLVED_IN_DEVELOPMENT
Species: Homo sapiens
Database: MSigDB 2026.2.Hs, GO biological process
Description: apoptotic process involved in development
Exact source: GO:1902742

Members (19):
- KIF1B (kinesin family member 1B)
- MEGF10 (multiple EGF like domains 10)
- MIR19B1 (microRNA 19b-1)
- NOTCH1 (notch receptor 1)
- PML (PML nuclear body scaffold)
- PPP2R1B (protein phosphatase 2 scaffold subunit Abeta)
- ROBO2 (roundabout guidance receptor 2)
- SCRIB (scribble planar cell polarity protein)
- SIX3 (SIX homeobox 3)
- SLIT2 (slit guidance ligand 2)
- SLIT3 (slit guidance ligand 3)
- TGFB2 (transforming growth factor beta 2)
- TNFRSF1A (TNF receptor superfamily member 1A)
- TNFRSF1B (TNF receptor superfamily member 1B)
- XKR4 (XK related 4)
- XKR6 (XK related 6)
- XKR7 (XK related 7)
- XKR8 (XK related 8)
- ZPR1 (ZPR1 zinc finger)
